# Decreased Distortion Product Otoacoustic Emission Amplitude MP:0014409

Organism: Mus musculus
Source: Enrichr library MGI Mammalian Phenotype Level 4 2024
Set type: genes associated with a phenotype
Resource: http://www.informatics.jax.org/

Genes (9):
Ercc6, Tecta, Atp2b2, Tshr, Fscn2, Ror1, Ercc8, Ceacam16, Psap
